Organism: Danio rerio
Source: FishEnrichr library GO Biological Process GeneRIF
Set type: genes linked to the term through PubMed papers that mention both

Genes (14):
- crip2 (cysteine rich protein 2)
- cyp26c1 (cytochrome P450 family 26 subfamily C member 1)
- epha4a (eph receptor A4a)
- etv5b (ETS variant transcription factor 5b)
- fgf20a (fibroblast growth factor 20a)
- fgf3 (fibroblast growth factor 3)
- fgf8a (fibroblast growth factor 8a)
- hdac1 (histone deacetylase 1)
- hnf1ba (HNF1 homeobox Ba)
- hoxb4a (homeobox B4a)
- med12 (mediator complex subunit 12)
- notch1a (notch receptor 1a)
- unc5b (unc-5 netrin receptor B)
- wnt3a (wingless-type MMTV integration site family, member 3A)

Gene list: rhombomere 6 morphogenesis (GO:0021667)
